Organism: Mus musculus
Source: DoRothEA, low-confidence levels D and E
Confidence scale: A (highest, curated) to E (lowest, predicted from motifs or co-expression)

Confidence E, positive mode of regulation (439):
Kcnt2, Anapc15-ps, Tpcn2, Lhfpl4, Tnfrsf9, Ugt1a2, Il19, Ccdc106, Scfd1, Tas2r130, H2-Ob, Dlc1, Otud7a, Bank1, Atl1, Vav3, Pitx1, Pramel15, Gucy2c, Smim20, Casr, Lcp1, Sowaha, Fxyd6, Elavl4,
Irf5, Pramel12, Ccdc180, Adcy5, Pramel16, Pramel55, Macf1, Cep170, Apex2, Mstn, Pramel11, Wnt7b, Srsf5, Ddx11, Pcbd1, Erich3, Pramel39-ps, Clcn5, Lzts2, Map2k7, Slc39a6, Mak, Dnajc21, Deaf1, Serpinb9c,
Cracdl, Wfdc2, Polr2b, Phip, Fam209, Wdr77, Cep162, Agap2, Fat2, Clec4d, Or8h8, Pcdhb13, Cd9, Ahcyl2, Slc7a13, Thap7, Sell, Ptprr, Tram1l1, Zfp64, Bcas1, Or13a1, Evl, Mgst1, Qtrt2,
Or5m9b, Adam28, Thra, Oog3, Dmrta2, H1f7, Or10x1, Pla2g2e, Higd2a, Fbxo45, Map4k5, Tmem184c, Fhl2, Csnk1a1, Serpina6, Mapk10, Sall4, Wipf2, Or8h7, Crisp2, Sun5, Spag6l, Cfap91, Sco1, Arrdc3,
Med24, Sack1a, Muc5b, Kmt2d, Tnfsf18, Pcdh18, Kng2, Klhl31, Zfp865, Sumo1, Glrb, Piwil2, Tagln3, Adpgk, Oog1, Ifih1, Caprin2, Bach2, Ndnf, Ubr4, Elfn1, Fgfrl1, Daam2, Or8h10, Pkhd1,
Gpr143, Phf14, Ssx2ip, Zfp638, 4933402J07Rik, Dph1, Prkch, Col6a5, Pmch, Galnt16, Tle4, Slitrk5, Pmaip1, Dmac2, Abtb3, Brip1, Pik3c2a, Spmip8, Rps25, Gck, Fxyd2, Adamts16, Ccdc120, Fyb2, Sgcg,
Ipcef1, BC061212, Hesx1, Lmo1, Cpne4, Pramel48, Mettl2, Abra, Ankrd11, Flt1, Cd226, Serpinb9b, Syne2, Cul3, Yme1l1, Ntng1, Araf, Brd3, Cecr2, Ptdss1, Cabs1, Card14, Hrob, C87499, Agap3,
Serpinb9g, Tfcp2l1, Cntrl, Ctss, Cs, Rxylt1, Polr2a, Tgif2, Gria2, Slc37a4, Mrpl18, Pkib, Glyat, Triqk, Sox6, Pou5f1, Loxl1, Lhfpl2, Pramel1, Urgcp, Opa3, Chd7, C130073F10Rik, Sash1, Nhsl3,
Zmpste24, Pramel4, Map4k2, Ugt1a5, Cep57l1, Frg2f1, Reep5, Arhgap11a, Tas2r119, Zfp652, Katna1, Cer1, Syt16, Pprc1, Sez6l2, Sgk2, Art4, Sorl1, Slc47a1, Pramel14, Arhgef7, Hipk1, Pin4, Gas2l3, Gprc6a,
Stk40, Sgk1, Kcns1, Fbxo30, Ubac2, Iqsec1, B3galnt1, Robo2, Ccpg1, Tpcn1, Greb1, Fbxl16, Thyn1, C87414, Rpn1, Prl, Ktn1, Reck, Srm, Skic8, Pfkfb1, Tcp1, Mctp2, Dnajc16, Serpinb9e,
Nat3, Myom3, Tmem273, Nop14, Cep85l, Serpinb9f, Endou, Anapc15, Dock4, Tap2, Neurl1a, Trim58, Csl, Or10x4, Gpbp1l1, Slf1, Serpinb9d, Suco, Irx5, Itprid2, Kng1, Or1j4, Nr3c1, Fmn2, Saxo5,
Kifc3, Cep112, Arhgap42, Hcrt, Sfrp5, Ppef1, Eps8, Smim7, Thpo, Ldlrap1, Twf2, Smarcad1, Pramel5, Ecm2, Itfg2, Egflam, Golm1, Tmem239, Mepe, Golt1a, Rnf19a, Tex13b, Frmd7, Rab27a, Aimp1,
Gipc2, Taar9, Pxmp2, Pramel7, Lmo3, Serpinb9, Tbck, Commd6, Klhl14, Cast, Dnah9, Mrpl38, Acss2, Gc, Micall1, Pmepa1, Acad8, Krt25, Krtap3-1, Eif2ak4, Ccdc190, Pamr1, Phldb2, Rogdi, Dync1i1,
Gramd1b, P2ry1, Cenph, Ptpn12, Vsig8, Rigi, Dram2, Sdad1, Uba3, Erc2, Mitf, Nadk, BC035947, Oaz3, Tns4, Elp2, Lmntd2, Zzef1, Zranb1, Ak6, Ankrd9, Nat1, Sult2b1, Zfhx3, Ppp2r5a,
Prodh, Rnf43, Slc46a3, Kdm4a, Hars2, Patj, Mterf3, Kpna6, Dock10, Casq1, Gprc5c, Trpc1, Blcap, Lair1, Celf2, Scn11a, Nedd4l, Ms4a15, Sgpp2, Fam107b, Taf9, Sfxn5, Fam167a, Septin6, Cept1,
Rabgap1l, Alkbh5, Tex13a, Usp11, Prss56, Dsc1, Selp, Cdk5rap2, Lix1, Rnf20, Slc1a6, Dusp11, Uvrag, Palmd, C87977, Nat2, Mcm3ap, Oog2, Fbxo7, Zfp672, Ccnb3, Otx2, Pramel13, Golga4, Stk31,
Ctnnbl1, Pramel6, Zic4, Pramel17, Ckmt1, Or5m9, Zc3h13, Tmem165, Slu7, Heg1, Elp1, Zfp853, Prkar1a, Pou2f1, Slc22a1, Sgsh, Edar, Mms19, Pdhb, Mroh7, Jazf1, Ntrk2, Epg5, Gnas, Bahcc1,
Rcbtb2, Or8h9, Pramel52-ps, Oog4, Chsy1, Cnot6l, Serpinb9h, Trpv6, Tmem41b, Meikin, Plet1, Stk38l, BC080695, Tenm4

Transcription factor: Emx1 (empty spiracles homeobox 1)
